6-phosphofructo-2-kinase activity
Sus scrofa, Gene Ontology annotations

Catalysis of the reaction: beta-D-fructose 6-phosphate + ATP = beta-D-fructose 2,6-bisphosphate + ADP + 2 H+.

Identifier: GO:0003873
Parent terms: is a phosphofructokinase activity
Aspect: molecular function
Evidence codes: IBA biological aspect of ancestor; IEA electronic annotation

Genes annotated directly (4):
- PFKFB1 (6-phosphofructo-2-kinase/fructose-2,6-biphosphatase 1): enables, IEA
- PFKFB2 (6-phosphofructo-2-kinase/fructose-2,6-biphosphatase 2): enables, IEA; IBA
- PFKFB3 (6-phosphofructo-2-kinase/fructose-2,6-biphosphatase 3): enables, IEA
- PFKFB4 (6-phosphofructo-2-kinase/fructose-2,6-biphosphatase 4): enables, IEA
